# Norovirus GI VPg

Organism: Homo sapiens
Source: Enrichr library Virus-Host PPI P-HIPSTer 2020
Set type: human proteins that interact, or are predicted to interact, with a virus or viral protein
Resource: http://phipster.org/

Genes (11):
- STAT3 (signal transducer and activator of transcription 3)
- CDK2 (cyclin dependent kinase 2)
- GSK3B (glycogen synthase kinase 3 beta)
- UBD (ubiquitin like modifier D)
- STAT1 (signal transducer and activator of transcription 1)
- UBC (ubiquitin C)
- SRC (SRC proto-oncogene, non-receptor tyrosine kinase)
- CSNK2A1 (casein kinase 2 alpha 1)
- CTNNB1 (catenin beta 1)
- ESR1 (estrogen receptor 1)
- GRB2 (growth factor receptor bound protein 2)
